G protein-coupled receptor catabolic process
Mus musculus, Gene Ontology annotations

The chemical reactions and pathways resulting in the breakdown of a G protein-coupled receptor.

Identifier: GO:1990172
Synonyms: G-protein coupled receptor catabolic process
Parent terms: is a receptor catabolic process; is a negative regulation of G protein-coupled receptor signaling pathway
Aspect: biological process
Evidence codes: IEA electronic annotation; IMP mutant phenotype; ISO sequence orthology; ISS sequence or structural similarity

Genes annotated directly (2):
- Becn2 (beclin 2): acts upstream of or within, IMP (has input Drd2) PMID:23954414; ISO PMID:23954414 | involved in, IMP PMID:23954414; IEA; ISO
- Gprasp1 (G protein-coupled receptor associated sorting protein 1): acts upstream of or within, ISO PMID:23954414 | involved in, ISS; IEA; ISO
